Disease: autosomal dominant medullary cystic kidney disease with or without hyperuricemia
Species: Homo sapiens
Database: GenCC gene-disease validity submissions
Identifier: MONDO:0008264

Genes (2):
- UMOD (uromodulin): definitive (autosomal dominant, ClinGen) PMID:12471200 PMID:12629136
- APOA4 (apolipoprotein A4): limited (autosomal dominant, ClinGen) PMID:38096951
